immunodeficiency 123
Homo sapiens, Rat Genome Database disease ontology annotations

A T cell deficiency that is characterized by the onset of HPV-related common cutaneous warts in the first decade of life and that has material basis in homozygous mutation in the CD28 gene on chromosome 2q33.

Identifier: DOID:0061089
Synonyms: IMD123; immunodeficiency 123 with HPV-related verrucosis
Parent terms: is a autosomal recessive disease; is a T cell deficiency
Evidence codes: IAGP association of genotype and phenotype

Genes annotated directly (1):
- CD28 (CD28 molecule): IAGP from ClinVar; IAGP from OMIM
